Organism: Mus musculus
Source: Gene Ontology annotations
Aspect: biological process
Evidence codes: IDA direct assay; IEA electronic annotation; IMP mutant phenotype; ISO sequence orthology

Genes annotated directly (1):
- Clybl (citrate lyase beta like): involved in, IDA PMID:29056341; IMP PMID:29056341; IEA; ISO

GO term: positive regulation of cobalamin catabolic process
Any process that activates or increases the frequency, rate or extent of a cobalamin (vitamin B12) catabolic process.
Identifier: GO:0106121
Parent terms: is a positive regulation of metabolic process; is a regulation of cobalamin catabolic process
Regulates: positively regulates cobalamin metabolic process
